embryonic midgut constriction
Drosophila melanogaster, FlyBase phenotype annotations (phenotypic class, or the anatomical structure affected)

Constriction forming in the embryonic midgut between stage 15 and 16 caused by contraction of the mesoderm which, as a result, penetrates the underlying endoderm.

Identifier: FBbt:00000457
Parent terms: is a multi-tissue structure; part of late embryo; part of fused midgut primordium
Child terms with annotated genes: embryonic midgut constriction 1 (18); embryonic midgut constriction 2 (23); embryonic midgut constriction 3 (7)

Genes whose perturbation gives this phenotype (36):
- abd-A (abdominal A): abd-A<M1> PMID:2897631
- barr (barren): barr<k14014> PMID:9927461
- bin (biniou): bin<R22> PMID:11691840
- byn (brachyenteron): byn<5> PMID:9012492
- cnk (connector enhancer of ksr): cnk<unspecified> (germline clone) PMID:9927462
- EcR (Ecdysone receptor): EcR<M554fs> PMID:20093179
- Egfr (Epidermal growth factor receptor): Egfr<k05115> PMID:9927461
- esc (extra sexcombs): esc<5> PMID:28305613
- eve (even skipped): eve<unspecified> PMID:28306126
- fand (fandango): fand<k04221> PMID:9927461
- foi (fear-of-intimacy): foi<C153> PMID:27068109; foi<C887> PMID:27068109
- FoxK (Forkhead box K): FoxK<16> PMID:19075113; FoxK<44> PMID:19075113
- if (inflated): if<k27e> PMID:7750648; if<B4> PMID:7750648
- Kr (Kruppel): Kr<2> PMID:28306126
- La (La autoantigen-like): La<PJ17> PMID:10666446
- LanB1 (LanB1): LanB1<S0464> PMID:24935095; LanB1<S1522> PMID:24935095; LanB1<S0212> PMID:24935095; 2 more
- lmd (lame duck): lmd<E202> (embryonic stage) PMID:25000973
- mbc (myoblast city): mbc<C1> PMID:11744371; mbc<F12.7> PMID:9245788
- Mef2 (Myocyte enhancer factor 2): Mef2<22-21> PMID:10525355
- mew (multiple edematous wings): mew<498> PMID:7750648; mew<M6> PMID:7750648
- mib2 (mind bomb 2): mib2<1> PMID:18216171
- mys (myospheroid): mys<11> PMID:8026331; mys<11> PMID:15469969; mys<11> PMID:7750648
- opa (odd paired): opa<2> PMID:7781900; opa<1> PMID:7781900; opa<B3-2> PMID:7781900
- Pc (Polycomb): Pc<3> PMID:28305613
- Pcl (Polycomblike): Pcl<12> PMID:28305613
- raw (raw): raw<1> PMID:9286684
- rib (ribbon): rib<1> PMID:10502112; rib<1> PMID:9286684
- sad (shadow): sad<10D> PMID:20093179
- shd (shade): shd<2> PMID:20093179
- shn (schnurri): shn<1> PMID:7588072
- sls (sallimus): sls<e83> PMID:11062264; sls<g65> PMID:11062264
- SoxN (SoxNeuro): SoxN<GA1192> PMID:12183372
- thr (three rows): thr<k01302> PMID:9927461; thr<k07336> PMID:9927461
- usp (ultraspiracle): usp<Δ148> (maternal effect) PMID:20093179
- wal (walrus): wal<k14036> PMID:9927461
- zip (zipper): zip<mhc-c1.3> PMID:9806782

Further genes annotated to more specific terms (27):
- Antp (Antennapedia)
- arm (armadillo)
- arr (arrow)
- dpp (decapentaplegic)
- dsh (dishevelled)
- Eip75B (Ecdysone-induced protein 75B)
- emc (extra macrochaetae)
- gbb (glass bottom boat)
- Med (Medea)
- mor (moira)
- nej (nejire)
- pnt (pointed)
- pygo (pygopus)
- rols (rolling pebbles)
- sax (saxophone)
- Sec61alpha (Sec61 alpha subunit)
- sfl (sulfateless)
- sgg (shaggy)
- sgl (sugarless)
- sns (sticks and stones)
- stumps (stumps)
- tin (tinman)
- tkv (thickveins)
- trx (trithorax)
- tsh (teashirt)
- vn (vein)
- wg (wingless)
